ribonuclease III activity
Candida parapsilosis CDC317, Gene Ontology annotations

Catalysis of the endonucleolytic cleavage of RNA with 5'-phosphomonoesters and 3'-OH termini; makes two staggered cuts in both strands of dsRNA, leaving a 3' overhang of 2 nt.

Identifier: GO:0004525
Parent terms: is a RNA endonuclease activity producing 5'-phosphomonoesters, hydrolytic mechanism; is a double-stranded RNA-specific ribonuclease activity
Aspect: molecular function
Evidence codes: IEA electronic annotation

Genes annotated directly: enables, IEA (6):
CPAR2_102200, CPAR2_201820, CPAR2_504010, CPAR2_700970, CPAR2_805020, MRPL3
